# piebaldism

Organism: Xenopus tropicalis
Source: Alliance of Genome Resources disease annotations
Evidence codes: IEA electronic annotation

An integumentary system disease characterized by congenital absence of melanocytes in areas of the skin and hair that has material basis in heterozygous mutation in the KIT gene on chromosome 4q12.

Associated genes (2):
- kit (KIT proto-oncogene receptor tyrosine kinase): implicated via orthology, IEA based on KIT (Hsa), Kit (Mmu)
- snai2 (snail family transcriptional repressor 2): implicated via orthology, IEA based on SNAI2 (Hsa)

Further genes annotated to more specific terms (5):
myo5c, mlph, myo5b, myo5a, rab27a

Identifier: DOID:3263
Synonyms: cutaneous albinism; partial albinism; PBT; piebald trait
Parent terms: is a autosomal dominant disease; is a Albinism
Child terms with annotated genes: Griscelli syndrome (5)
